Disease: mitral valve disease
Species: Mus musculus
Database: Alliance of Genome Resources disease annotations
Identifier: DOID:61
Synonyms: chronic rheumatic mitral valve; disease of mitral valve; Mitral RH valve dis.; rheumatic disease of mitral valve; Rheumatic mitral insufficiency; rheumatic mitral valve changes
Parent terms: is a heart valve disease
Child terms with annotated genes: mitral valve insufficiency (1); mitral valve stenosis (1); mitral valve prolapse (26)
Evidence codes: IEA electronic annotation; TAS traceable author statement

Associated genes (3):
- Mthfr (methylenetetrahydrofolate reductase): implicated via orthology, IEA based on MTHFR (Hsa)
- Ift88 (intraflagellar transport 88): implicated, TAS (Ift88<tm1Bky>) PMID:31118289
- Ace (angiotensin I converting enzyme): implicated via orthology, IEA based on ACE (Hsa)

Further genes annotated to more specific terms (27):
Des, H2-Q1, Fbn1, H2-Q10, H2-Q6, H2-Q8, Dzip1, Plau, Map3k7, H2-L, H2-D1, H2-Q4, H2-K1, Dchs1, Sh3pxd2b, H2-M2, H2-Q7, Tshr, H2-M10.1, H2-M10.4, Flna, H2-M10.2, Il10, H2-T23, H2-Q2,
Agt, H2-M3
